microRNA set: Keratinocytes
Species: Homo sapiens
Database: miEAA, miRWalk Organs mature

microRNAs (6):
- hsa-miR-105-5p
- hsa-miR-125b-5p
- hsa-miR-181a-5p
- hsa-miR-203a-3p
- hsa-miR-24-3p
- hsa-miR-31-5p
